# S-adenosylmethionine-homocysteine S-methyltransferase activity

Organism: Escherichia coli K-12
Source: Gene Ontology annotations
Aspect: molecular function
Evidence codes: IBA biological aspect of ancestor; IDA direct assay

Catalysis of the reaction: S-adenosyl-L-methionine + L-homocysteine = S-adenosyl-L-homocysteine + L-methionine.

Genes annotated directly (1):
- mmuM (homocysteine S-methyltransferase): enables, IDA PMID:10026151; IBA

Identifier: GO:0008898
Parent terms: is a S-methyltransferase activity; is a S-adenosylmethionine-dependent methyltransferase activity
